Organism: Homo sapiens
Source: miEAA, NPInter mature

microRNAs (12):
- hsa-miR-522-3p
- hsa-miR-224-3p
- hsa-miR-24-2-5p
- hsa-miR-138-2-3p
- hsa-miR-218-2-3p
- hsa-miR-29b-1-5p
- hsa-miR-625-3p
- hsa-miR-551b-3p
- hsa-miR-569
- hsa-miR-34b-3p
- hsa-miR-584-5p
- hsa-miR-612

microRNA set: PLIN4
